Gene list: microvessel
Species: Homo sapiens
Database: Harmonizome dataset TISSUES Text-mining Tissue Protein Expression Evidence Scores
Description: A blood vessel as a capillary, arteriole, or venule of the microcirculatory system. (BRENDA Tissue and Enzyme Source Ontology, BTO_0004395)
Set type: tissue
Association: protein-tissue associations from automated text-mining of biomedical literature
Measurement: association by text-mining

Genes (428):
HBA1, HBA2, CD34, VEGFA, F8, TYMP, FGF2, VWF, HIF1A, COL18A1, KDR, VEGFC, FLT1, ENG, TP53, PCNA, PTGS2, THBS1, MMP9, ANGPT2, NOS3, MMP2, ANGPT1, ALB, CLDN5,
KNG1, SLC2A1, ICAM1, OCLN, DNTT, CDH5, ERBB2, AKT1, CD68, EGFR, TAP1, TJP1, HPSE, EDN1, SELP, CXCL8, ESAM, SELE, VCAM1, CA9, PDPN, AQP1, TNF, SLC7A5, CASP3,
VASH1, MANEA, ATR, AQP4, FGFR1, ACE, FN1, PGF, FLT4, BIRC5, TSPO, EDNRA, MTOR, CAV1, SOD2, CD44, LYVE1, TGFB1, PDGFB, DLL4, CXCL12, ABCG2, ANG, ABCB1, MKI67,
CCND1, PDGFRB, INS, PLAU, TIMP1, PLG, FGF1, F3, IL1B, VEGFD, IL32, MET, STAT3, CD36, SCARB2, EPHA2, MIB1, ESR1, THBD, BSG, ETS1, MCAM, TIMP2, ALPG, ALPL,
ALPP, SCARB1, THBS2, TAC1, CDH1, CXCR2, CCL2, IL6, ADM, EPOR, PLAT, NRP1, SERPINE1, NPR1, HYAL1, PGR, CIMIP1, NES, GUCY2C, SELL, PEX6, CAT, ING4, ANPEP, EFNB2,
HMOX1, PTEN, SRC, BAX, IL24, ADGRB1, CD163, KLK3, MMP7, CXCR1, APOE, PROM1, MADCAM1, VEGFB, TIE1, LALBA, ICAM2, AGER, PROCR, HGF, SMUG1, CD4, DECR1, AKR1B1, TNC,
ENPEP, EFNA1, ITGAM, PNMA2, EPHB4, CYP2J2, ID1, METAP1, MAPK3, CALCA, HRAS, CYP2U1, MMP12, CLDN1, MIF, CLDN7, SDC2, IL1A, MBTPS1, VHL, FGFR2, HK1, RAC1, TJP2, SLC16A1,
EDN3, PCLAF, TYMS, DNAH8, ADAMTS1, ECM1, RICTOR, NOTCH4, POLR1H, GFAP, SEBOX, CMA1, FGFBP1, CXCR4, RAC3, MMP1, CD151, NRP2, CALCRL, ESM1, NRAS, LDLR, GLB1, ABCC4, SELPLG,
CEACAM1, BEND3, ROBO1, AZU1, MVD, PTGIS, NPPA, CERCAM, CYP20A1, NT5E, NOTCH3, CLDN3, IGF1, PTGS1, PTGDS, ITGA4, EIF2AK3, SLC16A7, EPAS1, EPO, RPS6KB1, BCL2, EPHX2, NOS2, COL4A2,
LEP, DPYD, FTH1, SP1, RET, IFNA1, S100A13, KRAS, MCM3, ACTB, TFRC, CSN3, CXCL10, PDGFRA, CADM1, TLR4, VASH2, COL15A1, ACTG1, ABCA8, NOTCH1, FTL, DKK3, APP, EAF2,
GGT1, METAP2, OR6C3, UMPS, TFPI2, SERPINC1, GPR17, DPP4, CDKN2A, REN, CXCL1, TBXAS1, SDC1, ABCA2, SPAM1, VCAN, ZHX2, SERPINB1, CCNB1, CDK2, FAP, UCN, GJA1, SERPINF1, F2R,
SST, ADO, ABCC1, CTSD, EDA, TNFRSF1A, ABCC3, ITGB3, ITGB2, FOLH1, TF, SPP1, MDK, IGF1R, PIGF, SLC35B2, ZNF135, ADCY2, LEPR, MMUT, CLDN22, MPO, AOC3, CHAT, AVP,
HMGB1, CRHR2, INSR, CCR4, HAS2, RECK, PPP1R12A, MTA1, JUN, KRT19, ILK, WT1, PTGIR, RBMS3, MMP14, UBAP1, MELTF, AFP, EMC3, MAEA, TGFBR2, BTBD7, HMGA2, TBX1, CYP1B1,
ARPP21, MMP25, NOS1, EDNRB, IL16, GPR176, TNFRSF1B, JUP, AGTR1, PROX1, CRP, KRT5, CD6, FSCN1, GLG1, FASLG, KCNJ10, TEAD4, PLXNA1, LGALS1, EIF4EBP1, ANTXR1, SKA2, HSPA9, PTGES,
NPY, GSTP1, VIP, DCUN1D1, CD82, MME, CDKN1A, NID1, CASP8, PARP1, PPARG, RAMP2, SERPINA5, MAOB, MYLK, SSTR2, ANKRD42, ADGRG6, IGLV5-52, TNS1, RELA, NDRG1, TFPI, GMPS, SHC2,
MMP3, HK2, CSF2, CHGA, BCHE, CCN2, TCEA1, ERCC1, NGFR, ASB14, CDC42, PHRF1, MYCN, CASP9, TNNT2, DPEP1, PGM1, FH, HYAL2, AVIL, HAVCR1, UTS2, MMRN2, IGFBP3, TERT,
ELANE, KCNH8, CALD1, HAS1, GJA4, EBAG9, EML1, URGCP, BRAF, B2M, CHAC1, CTSB, KDM5C, MMP11, GRN, PDHX, PID1, ITGAL, SEMA3B, ITGAV, SMPD2, CD300LG, CXCL9, CCL27, FOXP3,
GAPDH, BCL2L1, LAMA4
